Organism: Rattus norvegicus
Source: Gene Ontology annotations
Aspect: biological process
Evidence codes: IEA electronic annotation; ISO sequence orthology; ISS sequence or structural similarity

Genes annotated directly (1):
- Igf2bp1 (insulin-like growth factor 2 mRNA binding protein 1): involved in, ISS; IEA; ISO

GO term: regulation of mRNA stability involved in response to stress
Any process that modulates the propensity of mRNA molecules to degradation that is part of a change in state or activity of a cell as a result of an exogenous disturbance.
Identifier: GO:0010610
Parent terms: is a regulation of mRNA stability; part of cellular response to stress
